Therapeutic Target Database, clinical trial target

Drugs by highest clinical status
Phase 2: VDA-1102 (modulator)

Function: Forms a channel through the mitochondrial outer membrane and also the plasma membrane. The channel at the outer mitochondrial membrane allows diffusion of small hydrophilic molecules; in the plasma membrane it is involved in cell volume regulation and apoptosis. It adopts an open conformation at low or zero membrane potential and a closed conformation at potentials above 30-40 mV. The open state has a weak anion selectivity whereas the closed state is cation-selective (PubMed:11845315, PubMed:18755977, PubMed:20230784, PubMed:8420959). May participate in the formation of the permeability transition pore complex (PTPC) responsible for the release of mitochondrial products that triggers apoptosis (PubMed:15033708, PubMed:25296756).
Class: Eukaryotic mitochondrial porin
Synonyms: Porin 31HM; Porin 31HL; Plasmalemmal porin; Outer mitochondrial membrane protein porin 1
Gene: VDAC1
Target: Voltage-dependent anion-selective channel 1 (VDAC1)
